Disease: Progressive Familial Intrahepatic Cholestasis 8
Species: Rattus norvegicus
Database: Rat Genome Database disease ontology annotations
Description: An autosomal recessive disorder characterized by cholestasis and high gamma-glutamyltransferse presenting in the infantile period. Caused by homozygous or compound heterozygous mutation in the KIF12 gene on chromosome 9q32.
Identifier: DOID:9002626
Synonyms: KIF12-RELATED DISORDER; PFIC8
Parent terms: is a progressive familial intrahepatic cholestasis
Evidence codes: ISO sequence orthology

Genes annotated directly (1):
- Kif12 (kinesin family member 12): ISO from OMIM; ISO from ClinVar PMID:25741868
